Organism: Homo sapiens
Source: Harmonizome dataset HMDB Metabolites of Enzymes
Set type: metabolite
Association: protein-metabolite associations by manual literature curation
Measurement: association by literature curation

Genes (34):
- APOA1 (apolipoprotein A1)
- APOA4 (apolipoprotein A4)
- APOA5 (apolipoprotein A5)
- APOB (apolipoprotein B)
- APOC3 (apolipoprotein C3)
- APOE (apolipoprotein E)
- CD36 (CD36 molecule (CD36 blood group))
- CEL (carboxyl ester lipase)
- CES1 (carboxylesterase 1)
- CETP (cholesteryl ester transfer protein)
- CPT1A (carnitine palmitoyltransferase 1A)
- CPT1B (carnitine palmitoyltransferase 1B)
- CPT2 (carnitine palmitoyltransferase 2)
- DGAT1 (diacylglycerol O-acyltransferase 1)
- DGAT2 (diacylglycerol O-acyltransferase 2)
- LIPA (lipase A, lysosomal acid type)
- LIPC (lipase C, hepatic type)
- LIPE (lipase E, hormone sensitive type)
- LIPF (lipase F, gastric type)
- LIPG (lipase G, endothelial type)
- LPL (lipoprotein lipase)
- MGLL (monoglyceride lipase)
- MOGAT1 (monoacylglycerol O-acyltransferase 1)
- MOGAT2 (monoacylglycerol O-acyltransferase 2)
- MOGAT3 (monoacylglycerol O-acyltransferase 3)
- MTTP (microsomal triglyceride transfer protein)
- P4HB (prolyl 4-hydroxylase subunit beta)
- PLB1 (phospholipase B1)
- PNLIP (pancreatic lipase)
- PNLIPRP1 (pancreatic lipase related protein 1)
- PNLIPRP2 (pancreatic lipase related protein 2 (gene/pseudogene))
- PNPLA3 (patatin like domain 3, 1-acylglycerol-3-phosphate O-acyltransferase)
- PNPLA4 (patatin like domain 4, phospholipase and triacylglycerol lipase)
- SLC27A1 (solute carrier family 27 member 1)

Gene list: TG(16:0/24:1(15Z)/20:2n6)
Link: http://www.hmdb.ca/metabolites/HMDB44236
